microRNA set: FADS6
Species: Homo sapiens
Database: miEAA, miRTarBase mature

microRNAs (88):
hsa-miR-1178-3p, hsa-miR-1199-5p, hsa-miR-122-5p, hsa-miR-1226-3p, hsa-miR-1273h-5p, hsa-miR-1304-3p, hsa-miR-134-3p, hsa-miR-143-5p, hsa-miR-149-3p, hsa-miR-1587, hsa-miR-181a-2-3p, hsa-miR-1827, hsa-miR-1910-3p, hsa-miR-194-3p, hsa-miR-215-3p, hsa-miR-216a-5p, hsa-miR-298, hsa-miR-30b-3p, hsa-miR-3135b, hsa-miR-3160-3p, hsa-miR-3192-5p, hsa-miR-3194-3p, hsa-miR-331-3p, hsa-miR-3612, hsa-miR-3619-3p,
hsa-miR-3620-5p, hsa-miR-3652, hsa-miR-3657, hsa-miR-3689a-3p, hsa-miR-3689b-3p, hsa-miR-3689c, hsa-miR-3690, hsa-miR-370-3p, hsa-miR-3907, hsa-miR-4252, hsa-miR-4264, hsa-miR-4265, hsa-miR-4296, hsa-miR-4308, hsa-miR-4318, hsa-miR-4322, hsa-miR-4430, hsa-miR-4487, hsa-miR-4492, hsa-miR-4498, hsa-miR-449b-3p, hsa-miR-455-3p, hsa-miR-4640-3p, hsa-miR-4656, hsa-miR-4675,
hsa-miR-4691-3p, hsa-miR-4728-5p, hsa-miR-4741, hsa-miR-4772-3p, hsa-miR-4776-5p, hsa-miR-4797-3p, hsa-miR-490-3p, hsa-miR-495-5p, hsa-miR-5001-5p, hsa-miR-500b-3p, hsa-miR-504-3p, hsa-miR-5187-3p, hsa-miR-558, hsa-miR-5691, hsa-miR-5693, hsa-miR-5694, hsa-miR-5698, hsa-miR-6499-3p, hsa-miR-650, hsa-miR-6511a-5p, hsa-miR-6516-5p, hsa-miR-6751-3p, hsa-miR-6773-3p, hsa-miR-6779-5p, hsa-miR-6780a-5p,
hsa-miR-6785-5p, hsa-miR-6799-5p, hsa-miR-6805-3p, hsa-miR-6807-5p, hsa-miR-6829-5p, hsa-miR-6879-3p, hsa-miR-6883-5p, hsa-miR-6890-3p, hsa-miR-6893-3p, hsa-miR-7106-5p, hsa-miR-762, hsa-miR-7851-3p, hsa-miR-8084
